ARL6 (Homo sapiens): relations recorded in curated interaction databases

ARL6 interacts with AMPD2 (BioGRID) [PMID 33961781]; ARL6IP1 (BioGRID) [PMID 10508919]; ARL6IP4 (BioGRID) [PMID 10508919]; ARL6IP5 (BioGRID) [PMID 10508919]; ARL6IP6 (BioGRID) [PMID 10508919]; ATL2 (BioGRID) [PMID 10508919]; BBIP1 (IntAct) [PMID 20603001]; BBS1 (IntAct/DIP) [PMID 20603001, 22139371, 25402481]; BBS2 (IntAct) [PMID 22139371]; BBS4 (IntAct) [PMID 22139371]; BBS7 (IntAct) [PMID 22139371]; BBS9 (IntAct) [PMID 22139371]; BLTP3B (BioGRID) [PMID 35844135]; CALHM1 (BioGRID) [PMID 35844135]; CCT2 (BioGRID) [PMID 35844135]; CCT8 (BioGRID) [PMID 35844135]; CDC42EP3 (BioGRID) [PMID 35844135]; CLTC (BioGRID) [PMID 35844135]; FAM171A2 (BioGRID) [PMID 35844135]; FN1 (BioGRID) [PMID 35844135]; GSTP1 (BioGRID) [PMID 35844135]; HNF4A (BIND) [PMID 14988562]; KLHL42 (BioGRID) [PMID 33961781]; MCAM (BioGRID) [PMID 35844135]; MYH9 (BioGRID) [PMID 35844135].
ARL6 interacts with MYL6 (BioGRID) [PMID 35844135]; NEDD8-MDP1 (BioGRID) [PMID 33961781]; OCLN (BioGRID) [PMID 35844135]; PGK1 (BioGRID) [PMID 35844135]; PPIA (BioGRID) [PMID 35844135]; PRKN (BioGRID) [PMID 35256949]; PTGES3 (BioGRID) [PMID 35844135]; RPL29 (BioGRID) [PMID 35844135]; RPL4 (BioGRID) [PMID 35844135]; RPS19 (BioGRID) [PMID 35844135]; RREB1 (IntAct/BioGRID) [PMID 27173435]; SART1 (IntAct/BioGRID) [PMID 27173435]; SBNO1 (BioGRID) [PMID 33961781]; SEC61B (BioGRID) [PMID 10508919]; TOR1AIP2 (IntAct/BioGRID) [PMID 27173435]; TTC8 (IntAct) [PMID 22139371]; YWHAZ (BioGRID) [PMID 35271311].